# GOMF_PROTEIN_TYROSINE_KINASE_ACTIVATOR_ACTIVITY

Organism: Mus musculus
Source: MSigDB 2026.2.Mm, GO molecular function

protein tyrosine kinase activator activity

Members (35):
Grem1 Cd24a Egf Pak2 Btc Efnb2 Areg Erbb3 Ghrl Agrn Hbegf Nrg1 Ngf Il6st Abi1 Alk Dgkq Afap1l2 Igf1 Ercc6 Ereg Ccl5 Igf2 Egfr Pim1
Ltk Angpt4 Grm5 Alkal2 Vegfa Alkal1 Ghr Prkcd Htr2a Stap1

Exact source: GO:0030296
